# receptor signaling protein tyrosine kinase activator activity

Organism: Gallus gallus
Source: Gene Ontology annotations
Aspect: molecular function
Evidence codes: IBA biological aspect of ancestor; IEA electronic annotation

Binds to and increases the activity of a receptor signaling protein tyrosine kinase.

Genes annotated directly (3):
- A0A8V0XIK0: enables, IEA; IBA
- ALK (ALK receptor tyrosine kinase): enables, IEA
- ALKAL2 (ALK and LTK ligand 2): enables, IEA; IBA

Identifier: GO:0030298
Synonyms: receptor signalling protein tyrosine kinase activator activity
Parent terms: is a protein tyrosine kinase activator activity
